Disease: Nonalcoholic Steatohepatitis
Species: Homo sapiens
Database: DisGeNET, all sources
UMLS: C3241937
Class: Disease or Syndrome

Score 0.3 or more (70):
- PNPLA3 (patatin like domain 3, 1-acylglycerol-3-phosphate O-acyltransferase)
- NFE2L2 (NFE2 like bZIP transcription factor 2)
- PPARA (peroxisome proliferator activated receptor alpha)
- ADIPOQ (adiponectin, C1Q and collagen domain containing)
- CYP2E1 (cytochrome P450 family 2 subfamily E member 1)
- LEP (leptin)
- TGFB1 (transforming growth factor beta 1)
- FGF21 (fibroblast growth factor 21)
- FAS (Fas cell surface death receptor)
- LDLR (low density lipoprotein receptor)
- NR1H4 (nuclear receptor subfamily 1 group H member 4)
- PEMT (phosphatidylethanolamine N-methyltransferase)
- GNMT (glycine N-methyltransferase)
- ADH1B (alcohol dehydrogenase 1B (class I), beta polypeptide)
- AHCY (adenosylhomocysteinase)
- AHR (aryl hydrocarbon receptor)
- ALDH2 (aldehyde dehydrogenase 2 family member)
- CAT (catalase)
- CSF2 (colony stimulating factor 2)
- ACE (angiotensin I converting enzyme)
- FOLR2 (folate receptor beta)
- NR5A2 (nuclear receptor subfamily 5 group A member 2)
- GSTM1 (glutathione S-transferase mu 1)
- GSTP1 (glutathione S-transferase pi 1)
- GSTT1 (glutathione S-transferase theta 1)
- IL1A (interleukin 1 alpha)
- IL3 (interleukin 3)
- IL4 (interleukin 4)
- LIF (LIF interleukin 6 family cytokine)
- MMP1 (matrix metallopeptidase 1)
- SERPINB2 (serpin family B member 2)
- PDK4 (pyruvate dehydrogenase kinase 4)
- PPARD (peroxisome proliferator activated receptor delta)
- PTEN (phosphatase and tensin homolog)
- SREBF1 (sterol regulatory element binding transcription factor 1)
- XBP1 (X-box binding protein 1)
- SIRT1 (sirtuin 1)
- TM6SF2 (transmembrane 6 superfamily member 2)
- LAMA1 (laminin subunit alpha 1)
- ADH1A (alcohol dehydrogenase 1A (class I), alpha polypeptide)
- ADH4 (alcohol dehydrogenase 4 (class II), pi polypeptide)
- ALDH1A1 (aldehyde dehydrogenase 1 family member A1)
- ALDH1B1 (aldehyde dehydrogenase 1 family member B1)
- CD14 (CD14 molecule)
- SCARB1 (scavenger receptor class B member 1)
- ABCC2 (ATP binding cassette subfamily C member 2)
- CPT1A (carnitine palmitoyltransferase 1A)
- CYP1A2 (cytochrome P450 family 1 subfamily A member 2)
- CYP17A1 (cytochrome P450 family 17 subfamily A member 1)
- NQO1 (NAD(P)H quinone dehydrogenase 1)
- F2 (coagulation factor II, thrombin)
- GSTA1 (glutathione S-transferase alpha 1)
- JAK2 (Janus kinase 2)
- ABCB4 (ATP binding cassette subfamily B member 4)
- PRF1 (perforin 1)
- PRKACA (protein kinase cAMP-activated catalytic subunit alpha)
- PRKCA (protein kinase C alpha)
- PRKCD (protein kinase C delta)
- PRKCE (protein kinase C epsilon)
- RAG2 (recombination activating 2)
- RDX (radixin)
- TNFRSF1B (TNF receptor superfamily member 1B)
- VLDLR (very low density lipoprotein receptor)
- IKBKG (inhibitor of nuclear factor kappa B kinase regulatory subunit gamma)
- STC2 (stanniocalcin 2)
- ALDH4A1 (aldehyde dehydrogenase 4 family member A1)
- B3GAT1 (beta-1,3-glucuronyltransferase 1)
- EIF2AK1 (eukaryotic translation initiation factor 2 alpha kinase 1)
- TRIB3 (tribbles pseudokinase 3)
- KLB (klotho beta)

Score 0.1 to 0.3 (5):
ATP5F1B, GABPA, GPT, TNF, SAMM50

Score below 0.1, mostly text-mined (359):
HFE, MAP3K5, NLRP3, MTTP, SLC5A2, TLR4, CD36, KRT18, XPR1, GLP1R, IL1B, MAPK8, FGF19, INTU, MIR122, DPP4, FOXO1, HGF, HIF1A, HMGB1, HP, IGF1, IL6, IL17A, CXCL10,
LGALS3, LGALS3BP, PPARG, RARRES2, SMARCA4, SOD2, CFLAR, ADAMTS13, GPBAR1, MIR21, MIR34A, ACAT1, AEBP1, AGER, APOB, AR, CEACAM1, CASP8, CMKLR1, CRP, DECR1, FABP4, GPX1, GTF2H1, IFNA1,
IFNA13, CXCL8, JUN, LBP, MAT1A, MC4R, MMP9, MPO, MT1B, SERPINF1, PIN1, PKM, RBP4, CCL4, ST3GAL4, SLC10A2, SYK, TAFAZZIN, TP53, UCP2, VTN, NR0B2, SQSTM1, KHDRBS1, NUP62,
DCTN4, PNPLA2, GPR119, MIR144, MIR192, MIR223, MIR33A, MIR451A, CCR2, ABCA1, ACACA, ACO1, ADH1C, ADORA2A, ADRA2A, ADRB3, AFP, AGTR1, AKR1B1, ANXA1, ANXA6, BIRC2, APOE, ARNT, ATM,
AVP, AZGP1, BCAT1, BCL2A1, CALCR, RUNX1, RUNX3, CCK, CD1D, CD38, CD40, CD40LG, CD44, CDKN1A, CETP, CHIT1, CLCN2, CLU, CCR5, COL1A1, CPA1, ATF2, MAPK14, CTSB, CTSD,
CYBB, CYP2B6, DDC, GADD45A, DNMT3B, ATN1, E2F1, EGFR, ELANE, ELN, FBL, ESR1, ESR2, ACSL4, FAP, FASN, FAT1, FGR, MTOR, GCG, GCGR, GDF2, GH1, GHR, GIP,
CXCR3, FFAR1, GPS2, GRB2, GRN, GSTA4, GSTM2, HCFC1, HMGCR, FOXA3, HNF4A, HSPA5, TNC, IDH2, IFNB1, IFNG, IL1R1, IL1RN, IL6ST, CXCR2, IL10, IL13, IL13RA2, IL18, INS,
INSR, IRAK1, IRF7, ITGAX, ITPR2, LCN2, LIPA, LOXL2, LRPAP1, LUM, SMAD4, SMAD7, SMCP, MGAT2, MAP3K11, MMP10, MTHFR, MUC1, MYD88, GNE, NNMT, NPPC, SLC11A2, NRF1, NTS,
OLR1, PDE4A, PF4, PHB1, PIK3CA, PIK3CB, PIK3CD, PIK3CG, PLG, PON1, PTPA, MAPK3, PSPH, PTPN1, PTPN11, RAB5A, MOK, RORA, CCL2, CXCL5, SELENOP, SETMAR, SFRP5, SRSF3, SHH,
SHMT1, SI, SLCO1A2, SMARCA1, SMPD1, SPP1, SREBF2, STK11, TCF7L2, TMBIM6, TFF3, TGM2, THRB, TLR2, TLR3, TNFAIP3, TNFRSF1A, TRAF6, TNFRSF4, CXCR4, STAM, MADCAM1, BAS, ARID1A, H4C9,
H4C1, H4C4, H4C6, H4C12, H4C11, H4C3, H4C8, H4C2, H4C5, H4C13, H4C14, PLA2G6, STK24, PLPP3, IRS2, TNFSF10, TNFRSF6B, TNFRSF10B, HDAC3, MGAM, SART1, MYOM2, KLF4, LITAF, GDF15,
CCL4L2, KEAP1, LRPPRC, LPCAT3, AKR1A1, TLR6, YAP1, NCOA2, PRDX4, TXNIP, TNFSF13B, NMU, PPARGC1A, RIPK3, ADAMTS5, RASSF1, DICER1, SIRT3, MLYCD, WWTR1, IBTK, TRPC4AP, SLC17A5, RNU1-1, NOX1,
NPC1L1, IL22, SIRT6, IL20RA, TLR9, FBXW5, MOCOS, FBXW7, ZC4H2, RETN, LGALS14, SLC12A9, AKR1B10, SEMA6A, JCAD, PRX, HAMP, XPO4, ELOVL6, SUV39H2, GSDMD, EHMT1, HAVCR2, IL33, GGTLC1,
MTDH, H4C16, BHLHE23, PPARGC1B, TRIM69, SESN3, TICAM1, AWAT1, MLKL, SLC51A, FNDC5, PCSK9, HSPA12A, OR10A4, SLC25A47, ARSH, ENHO, MALAT1, RTL1, CCL4L1, MIR132, MIR182, MIR221, MIR29A, MIR296,
CISD2, MIR375, H4C15, MIR146B, MIR33B, ZGLP1, MIR873, LOC102724197, LNCARSR
